negative regulation of hepatocyte differentiation
Mus musculus, Gene Ontology annotations

Any process that stops or decreases the rate or extent of hepatocyte differentiation.

Identifier: GO:0070367
Synonyms: down regulation of hepatocyte differentiation; down-regulation of hepatocyte differentiation; downregulation of hepatocyte differentiation; negative regulation of liver cell differentiation
Parent terms: is a negative regulation of epithelial cell differentiation; is a negative regulation of multicellular organismal process; is a regulation of hepatocyte differentiation
Regulates: negatively regulates hepatocyte differentiation
Aspect: biological process
Evidence codes: IDA direct assay

Genes annotated directly (1):
- Frzb (frizzled-related protein): acts upstream of or within, IDA (negatively regulates hepatocyte differentiation) PMID:19562671
